# TGIF2

Organism: Homo sapiens
Source: miEAA, NPInter mature

microRNAs (110):
hsa-miR-605-5p, hsa-miR-582-3p, hsa-miR-30b-3p, hsa-miR-378d, hsa-miR-1909-3p, hsa-miR-34c-3p, hsa-miR-191-3p, hsa-miR-516b-3p, hsa-miR-378i, hsa-miR-1207-3p, hsa-miR-1244, hsa-miR-29c-3p, hsa-miR-1224-3p, hsa-miR-4282, hsa-miR-422a, hsa-miR-548l, hsa-miR-543, hsa-miR-877-3p, hsa-miR-1915-3p, hsa-miR-1260a, hsa-miR-186-3p, hsa-miR-577, hsa-miR-34c-5p, hsa-miR-548c-3p, hsa-miR-1285-3p,
hsa-miR-922, hsa-miR-515-3p, hsa-miR-6838-5p, hsa-miR-548x-3p, hsa-miR-2110, hsa-miR-7-2-3p, hsa-miR-216a-3p, hsa-miR-3065-3p, hsa-miR-509-3p, hsa-miR-1267, hsa-miR-129-5p, hsa-miR-101-3p, hsa-miR-1245a, hsa-miR-6088, hsa-miR-330-3p, hsa-miR-4770, hsa-miR-548d-3p, hsa-miR-449c-3p, hsa-miR-449a, hsa-miR-640, hsa-miR-199b-5p, hsa-miR-603, hsa-miR-518c-3p, hsa-miR-497-3p, hsa-miR-409-5p,
hsa-miR-3129-5p, hsa-miR-495-3p, hsa-miR-103a-2-5p, hsa-miR-378h, hsa-miR-18a-3p, hsa-miR-19b-1-5p, hsa-miR-3148, hsa-miR-16-1-3p, hsa-miR-1271-3p, hsa-miR-199b-3p, hsa-miR-509-3-5p, hsa-miR-148b-3p, hsa-miR-199a-3p, hsa-miR-424-3p, hsa-miR-514b-3p, hsa-miR-30d-3p, hsa-miR-326, hsa-miR-3182, hsa-miR-139-3p, hsa-miR-4644, hsa-miR-646, hsa-miR-514a-3p, hsa-miR-148a-3p, hsa-miR-378e, hsa-miR-576-3p,
hsa-miR-378c, hsa-miR-1305, hsa-miR-181b-3p, hsa-miR-7-1-3p, hsa-miR-449b-3p, hsa-miR-27b-3p, hsa-miR-15a-3p, hsa-miR-513a-3p, hsa-miR-323b-3p, hsa-miR-96-5p, hsa-miR-195-3p, hsa-miR-1260b, hsa-miR-488-3p, hsa-miR-15b-3p, hsa-miR-378f, hsa-miR-1911-3p, hsa-miR-3153, hsa-miR-4291, hsa-miR-4262, hsa-miR-107, hsa-miR-34a-3p, hsa-miR-182-3p, hsa-miR-222-3p, hsa-miR-378b, hsa-miR-152-3p,
hsa-miR-29a-3p, hsa-miR-378a-5p, hsa-miR-129-2-3p, hsa-miR-30e-3p, hsa-miR-590-3p, hsa-miR-149-3p, hsa-miR-144-3p, hsa-miR-29b-2-5p, hsa-miR-346, hsa-miR-143-3p
